# gamma-Tocopherol

Organism: Homo sapiens
Source: Enrichr library PhenGenI Association 2021
Set type: genes mapped to variants associated with a trait
Resource: https://www.ncbi.nlm.nih.gov/gap/phegeni

Genes (103):
ADAMTSL1, ADGRL3, ADGRL4, ADRA1B, ANO4, ARIH2P1, ARL4C, BEND4, BMAL1, BRINP2, CABP1, CDH13, CDH2, CLMN, CMC1, CNEP1R1, CNOT4, CPM, CRTAC1, CSMD1, DDX18, DLG2, ELFN2, EN1, EOMES,
EXOC5, FBLN5, FBXL4, HAND2-AS1, ICAM1, ICAM4, IGBP1P5, INSIG2, KCND2, LETR1, LHPP, LINC00290, LINC00507, LINC01108, LINC01255, LINC01607, LOC101927040, LOC101927159, LOC102723481, LOC102724102, LOC90768, MFNG, MIR1273C, MIR4275, MIR4277,
MIR4419B, MIR548AI, MMP27, MMP8, MORF4, MRPL36, MTCO1P2, MTND2P21, NPAS3, NPFFR1, NPM1P22, NUBP1, PAK5, PALM2AKAP2, PIGAP1, PNPT1P2, PTPRT, RASSF10, RIPOR3, RNA5SP102, RNU4ATAC2P, RPL18P4, RPL23AP54, RPL23P3, RPL26P20,
RPL26P5, RPL3P3, RPL6P17, RPS12, RPSAP53, RSL24D1P7, SEC16B, SENP6, SHC3, SHISA3, SLC18B1, SLC23A4P, SLC35G4, SLC44A1, SLEAR, SMAP2, SNTB1, SNTG1, SOX5, SULT1C5P, TEKT5, TENM2, TIAM2, XDH, YWHAZ,
YWHAZP2, ZFP69B, ZNF385D
